Pathway: pentose phosphate pathway (oxidative branch)
Species: Saccharomyces cerevisiae
Database: YeastCyc, ConsensusPathDB

Genes (6):
SOL2 SOL1 SOL3 GND1 ZWF1 SOL4
